# GO0030854 positive regulation of granulocyte differentiation

Organism: Homo sapiens
Source: miEAA, miRWalk GO mature

microRNAs (13):
- hsa-miR-20a-5p
- hsa-miR-92a-3p
- hsa-miR-671-5p
- hsa-miR-27a-3p
- hsa-miR-1301-3p
- hsa-miR-423-5p
- hsa-miR-335-5p
- hsa-miR-125a-5p
- hsa-miR-34a-5p
- hsa-miR-17-5p
- hsa-miR-106a-5p
- hsa-miR-26a-5p
- hsa-miR-193b-3p
